Pathway: phenylethylamine degradation I
Species: Homo sapiens
Database: HumanCyc, ConsensusPathDB

Genes (4):
- ALDH2 (aldehyde dehydrogenase 2 family member)
- AOC3 (amine oxidase copper containing 3)
- AOC2 (amine oxidase copper containing 2)
- ALDH3A2 (aldehyde dehydrogenase 3 family member A2)
